Organism: Homo sapiens
Source: GenCC gene-disease validity submissions

Genes (1):
- ASCC1 (activating signal cointegrator 1 complex subunit 1): definitive (autosomal recessive, Illumina) PMID:26924529 PMID:28218388; strong (autosomal recessive, Labcorp Genetics (formerly Invitae)) PMID:26924529 PMID:28218388; strong (autosomal recessive, G2P) PMID:26924529 PMID:28218388; strong (autosomal recessive, PanelApp Australia) PMID:12077347 PMID:26503956

Disease: spinal muscular atrophy with congenital bone fractures 2
Identifier: MONDO:0014807
